Organism: Homo sapiens
Source: Harmonizome dataset HMDB Metabolites of Enzymes
Set type: metabolite
Association: protein-metabolite associations by manual literature curation
Measurement: association by literature curation

Genes (34):
APOA1, APOA4, APOA5, APOB, APOC3, APOE, CD36, CEL, CES1, CETP, CPT1A, CPT1B, CPT2, DGAT1, DGAT2, LIPA, LIPC, LIPE, LIPF, LIPG, LPL, MGLL, MOGAT1, MOGAT2, MOGAT3,
MTTP, P4HB, PLB1, PNLIP, PNLIPRP1, PNLIPRP2, PNPLA3, PNPLA4, SLC27A1

Set: TG(16:0/20:3n6/18:4(6Z,9Z,12Z,15Z))
Link: http://www.hmdb.ca/metabolites/HMDB44355
